Organism: Homo sapiens
Source: Rat Genome Database disease ontology annotations
Evidence codes: EXP inferred from experiment; HEP high-throughput expression pattern; IAGP association of genotype and phenotype; IDA direct assay; IEA electronic annotation; IEP expression pattern; IMP mutant phenotype; ISO sequence orthology; TAS traceable author statement

Genes annotated directly (155):
- ABCA1: susceptibility, IAGP PMID:17287470
- ACACA: ISO PMID:29684438 | ameliorates, ISO PMID:27821167
- ACACB: ISO PMID:29684438
- ACADVL: treatment, ISO PMID:25191539
- ACAT2: susceptibility, IAGP PMID:14557872
- ADIPOQ: EXP from CTD PMID:16793964; IAGP PMID:19690575; IEP PMID:17893004; 2 more
- ADRB2: IEA from GAD PMID:15118671 | susceptibility, IAGP PMID:14557466
- AGT: ISO PMID:17260464
- AGTR1: susceptibility, IAGP PMID:17211857
- ALDOA: ISO PMID:21890532
- ALPL: susceptibility, IEP PMID:16249437
- APOA1: IAGP PMID:21410987; IEP PMID:17217166; IEP PMID:21410987
- APOA2: IEP PMID:19817643
- APOA5: susceptibility, IAGP PMID:18789138
- APOB (apolipoprotein B): IEP PMID:16828905
- APOC3: IEP PMID:16298371 | susceptibility, IAGP PMID:17416293
- APOM: IEP PMID:19539616
- ATM: ISO PMID:17084711
- ATP12A: ISO PMID:23320804
- BCHE (butyrylcholinesterase): IEP PMID:15907830
- BDNF: IEP PMID:11935372
- BGLAP: IEP PMID:21760737
- C3: IEP PMID:16488421
- CAPN10: IAGP PMID:16546286
- CCK: IEP PMID:17443025
- CCL2: EXP from CTD PMID:16188961
- CCL5 (C-C motif chemokine ligand 5): ISO PMID:19905967
- CD163: susceptibility, IEP PMID:31027316
- CD36 (CD36 molecule (CD36 blood group)): IAGP PMID:18305138; ISO PMID:9916795
- CD40LG: IEP PMID:16423632; IEP PMID:20006362
- CELA2A: EXP from CTD PMID:31358993
- CFB: ameliorates, ISO PMID:28739975
- CHEK2: ISO PMID:25129990
- CIITA: IAGP PMID:17183695
- CRP: EXP from CTD PMID:16644639; IMP PMID:21357282
- CST3: IEP PMID:19887833
- CYBA: ISO PMID:16741160
- CYP11B2 (cytochrome P450 family 11 subfamily B member 2): susceptibility, IAGP PMID:17261471
- CYP7A1: ameliorates, ISO PMID:31353547
- DDR1: ISO PMID:32360427
- DGAT1: treatment, ISO PMID:21990351
- DIO2: IAGP PMID:18198294
- EPHX2: ISO PMID:22007192
- F3: IEP PMID:12417540
- FABP2: IAGP PMID:16919542
- FABP4: IEP PMID:16919044
- FADD (Fas associated via death domain): ISO PMID:23657904
- FAS: ISO PMID:11934685
- FASN: ISO PMID:29684438 | ameliorates, ISO PMID:27821167; ISO PMID:31353547
- FGF19: ISO from CTD PMID:28673684
- FGF21: treatment, ISO PMID:25306889
- FTO: IAGP PMID:21796137; IAGP PMID:32061761
- G6PC1: ameliorates, ISO PMID:27821167
- G6PD: ISO PMID:19374165 | treatment, ISO PMID:24868532
- GCG: ameliorates, ISO PMID:31353547
- GCH1 (GTP cyclohydrolase 1): treatment, ISO PMID:34200262
- GCK: ameliorates, ISO PMID:31353547
- GCKR: IMP PMID:19861489
- GGT1: IEP PMID:24847614 | susceptibility, IAGP PMID:17095717
- GHRL: IAGP PMID:16204371; IEP PMID:18552255; IEP PMID:18996292
- GPR17: EXP from CTD PMID:34144038
- GPX3: IEP PMID:24819036
- GSN: severity, ISO PMID:29684438
- GSTM1: IAGP PMID:29452132
- HBB: IDA PMID:33073963
- HDAC3: ISO PMID:21763752
- HGF: IDA PMID:15713721
- HMGA1: EXP from CTD PMID:23512162
- HMGCR: ISO PMID:19461650 | ameliorates, ISO PMID:27821167; ISO PMID:31353547
- HMOX1: treatment, ISO PMID:22193921
- HNF4A: IAGP PMID:16804065
- HP: IEP PMID:17007284 | treatment, ISO PMID:20508159
- HSD11B1: TAS PMID:16929377 | disease progression, IEP PMID:23007990 | susceptibility, IAGP PMID:21622477; IAGP PMID:23869418; IAGP PMID:28750217
- HTR2C: EXP from CTD PMID:17632216
- ICAM1: IEP PMID:19394054
- IDH2 (isocitrate dehydrogenase (NADP(+)) 2): susceptibility, ISO PMID:31064654
- IGF2: ISO PMID:18418699
- IGFBP2: IEP PMID:16915540
- IL18: EXP from CTD PMID:16644639; ISO PMID:19717152 | treatment, ISO PMID:24456735
- IL6: EXP from CTD PMID:16644639
- IL6R (interleukin 6 receptor): susceptibility, IAGP PMID:16817825
- INPPL1 (inositol polyphosphate phosphatase like 1): EXP from CTD PMID:15220217; IAGP PMID:15220217
- INS: EXP from CTD PMID:11274935
- INSR: ameliorates, ISO PMID:31353547
- IRS1: ISO PMID:10842668 | ameliorates, ISO PMID:31353547
- IRS2: ameliorates, ISO PMID:31353547
- ITGAV: IEP PMID:16784924
- KL: ISO PMID:11027545
- LBP: EXP from CTD PMID:23349936
- LDLR: ameliorates, ISO PMID:31353547
- LEP: EXP from CTD PMID:16793964; IEP PMID:19462476; ISO PMID:25380250
- LEPR: ISO PMID:10901178; ISO PMID:28746409; ISO PMID:32710530
- LIPE: ISO PMID:29684438
- LIPG: IEP PMID:16354105
- LMNA: IAGP PMID:15205219
- LRP6: IAGP PMID:17332414
- LRPAP1: susceptibility, IAGP PMID:14557872
- LTA4H: IEP PMID:29067980
- MAP2K2: HEP PMID:26956845
- MIR122: IEP PMID:27899485
- MLXIPL: ameliorates, ISO PMID:27821167
- MTMR9: IAGP PMID:21796137
- MTTP: IAGP from ClinVar PMID:25741868
- NAMPT (nicotinamide phosphoribosyltransferase): IEP PMID:17556870; ISO PMID:15922301
- NEIL1: EXP from CTD PMID:16446448
- NGF: IEP PMID:11935372
- NNMT: ISO PMID:25719492
- NOS3 (nitric oxide synthase 3): EXP from CTD PMID:12947532; IAGP from ClinVar PMID:28361419; ISO PMID:29127233 | treatment, ISO PMID:28967023
- NOX1: IEP PMID:16380495
- NR1H3: ameliorates, ISO PMID:27821167
- NR1I2: EXP from CTD PMID:20869355
- NR1I3: EXP from CTD PMID:20869355
- PCK1: ameliorates, ISO PMID:27821167
- PCSK9: ameliorates, ISO PMID:31353547
- PDE9A: treatment, ISO PMID:34618683
- PLA2G4A (phospholipase A2 group IVA): ISO PMID:21172452
- PLA2G6 (phospholipase A2 group VI): ISO PMID:21172452
- PLA2G7: ISO PMID:21172452
- PLAT: IEP PMID:18249307
- PON1: EXP from CTD PMID:21573798; IEP PMID:14602783
- PPARA: ISO PMID:11934685 | ameliorates, ISO PMID:31353547
- PPARG: IAGP PMID:16186413; ISO PMID:16183630 | ameliorates, ISO PMID:31353547
- PPARGC1A (PPARG coactivator 1 alpha): ISO PMID:20383225
- PRKAA2: ameliorates, ISO PMID:31353547
- PRL: IEP PMID:16303834
- PTGS2: ISO PMID:17883899
- RBP4: IEP PMID:19339013 | disease progression, IEP PMID:19003725
- REG1A: treatment, ISO PMID:21685239
- RETN: EXP from CTD PMID:18328350; IAGP PMID:17598818
- SCD: ameliorates, ISO PMID:27821167
- SCG3: IAGP PMID:21796137
- SELP: IEP PMID:19061719
- SERPINA12: treatment, IDA PMID:16030142
- SERPINE1: treatment, ISO PMID:26084260
- SHBG: EXP from CTD PMID:16968811; IEP PMID:17884445
- SIM1: IAGP from ClinVar
- SIRT1: EXP from CTD PMID:20068143; ISO PMID:25356430 | treatment, ISO PMID:21514307
- SLC27A1: susceptibility, ISO PMID:16611988
- SLC2A1: ameliorates, ISO PMID:31353547
- SLC2A4: ameliorates, ISO PMID:31353547
- SOAT2: susceptibility, IAGP PMID:14557872
- SOD2: treatment, ISO PMID:28875871
- SREBF1 (sterol regulatory element binding transcription factor 1): ISO PMID:11934685 | ameliorates, ISO PMID:31353547 | disease progression, ISO PMID:29173234
- TF: susceptibility, IEP PMID:17416791
- TGFB1: ISO PMID:18692559
- THBD: IEP PMID:16567841
- TLR2: ameliorates, ISO PMID:32151955
- TNF: treatment, ISO PMID:24441717
- TNFRSF1A: IAGP PMID:17200772
- TRIB3 (tribbles pseudokinase 3): EXP from CTD PMID:18497449
- UCP2: ISO PMID:11934685
- UCP3: treatment, ISO PMID:11934685
- VCAM1: ISO PMID:18718174
- VEGFA: IEP PMID:22206010
- VWF: IEP PMID:16764036

Shown not to apply (1):
- PPARG : no association, IAGP PMID:18959602

Further genes annotated to more specific terms (12):
- TP53INP1 (tumor protein p53 inducible nuclear protein 1)
- ATP2A2 (ATPase sarcoplasmic/endoplasmic reticulum Ca2+ transporting 2)
- GUCY2C (guanylate cyclase 2C)
- BAX (BCL2 associated X, apoptosis regulator)
- DYRK1B (dual specificity tyrosine phosphorylation regulated kinase 1B)
- ACSM3 (acyl-CoA synthetase medium chain family member 3)
- SIRT3 (sirtuin 3)
- LPL (lipoprotein lipase)
- BCL2 (BCL2 apoptosis regulator)
- CTF1 (cardiotrophin 1)
- SLC2A9 (solute carrier family 2 member 9)
- PRKCI (protein kinase C iota)

Disease: Metabolic Syndrome
A cluster of metabolic risk factors for CARDIOVASCULAR DISEASES and TYPE 2 DIABETES MELLITUS. The major components of metabolic syndrome X include excess ABDOMINAL FAT; atherogenic DYSLIPIDEMIA; HYPERTENSION; HYPERGLYCEMIA; INSULIN RESISTANCE; a proinflammatory state; and a prothrombotic (THROMBOSIS) state. (from AHA/NHLBI/ADA Conference Proceedings, Circulation 2004; 109:551-556)
Identifier: DOID:9006646
Synonyms: Cardiovascular Syndromes, Metabolic; dysmetabolic syndrome X; Insulin Resistance Syndrome X; Metabolic Cardiovascular Syndrome; Metabolic Syndrome X; Reaven syndrome X
Parent terms: is a disease of metabolism; is a syndrome; is a Insulin Resistance
Child terms with annotated genes: abdominal obesity-metabolic syndrome (22)
